Stippled calcification of the elbow
Homo sapiens, Human Phenotype Ontology gene annotations

Identifier: HP:0003941
Parent terms: is a Abnormal elbow morphology

Genes with this phenotype in their diseases (2):
- ENPP1 (ectonucleotide pyrophosphatase/phosphodiesterase 1): Generalized arterial calcification of infancy (ORPHA:51608, occasional)
- ABCC6 (ATP binding cassette subfamily C member 6): Generalized arterial calcification of infancy (ORPHA:51608, occasional)
